# Sepsis

Organism: Homo sapiens
Source: Harmonizome dataset dbGAP Gene-Trait Associations
Set type: trait
Association: gene-trait associations curated from genetic association studies
Measurement: genetic association by data aggregation from genome-wide association and other genetic association studies

Systemic disease associated with the presence of pathogenic microorganisms or their toxins in the blood.. Systemic inflammatory response syndrome with a proven or suspected infectious etiology. When sepsis is associated with organ dysfunction distant from the site of infection, it is called severe sepsis. When sepsis is accompanied by HYPOTENSION despite adequate fluid infusion, it is called SEPTIC SHOCK.|The presence of pathogenic microorganisms in the blood stream causing a rapidly progressing systemic reaction that may lead to shock. Symptoms include fever, chills, tachycardia, and increased respiratory rate. It is a medical emergency that requires urgent medical attention.|Septicemia caused by pyogenic microorganisms (e.g., STAPHYLOCOCCUS; BACILLUS), resulting in the formation of secondary foci of SUPPURATION and multiple ABSCESSES.|A disease of infectious agent resulting from the presence of pathogenic microbial agents, including pathogenic viruses, pathogenic bacteria, fungi, protozoa, multicellular parasites, and aberrant proteins known as prions. These pathogens are able to cause disease in animals and/or plants. Infectious pathologies are usually qualified as contagious disease (also called communicable disease) due to their potentiality of transmission from one person or species to another.|Sepsis associated with organ dysfunction distant from the site of infection. (Experimental Factor Ontology, EFO_0001420)

Genes (1):
- STARD3NL (STARD3 N-terminal like)
